Organism: Homo sapiens
Source: Harmonizome dataset GeneRIF Biological Term Annotations
Set type: biological term
Association: gene-biological term associations from literature-supported statements describing functions of genes
Measurement: association by literature curation

Genes (264):
PPIA, NRP1, TACR1, RAC1, BDKRB1, RETN, PTGIR, LYVE1, S100A9, PDE2A, EFNB1, BCR, VTN, TNFRSF11B, SDC2, CYSLTR1, APOE, CDKN2A, BSG, NGFR, DDR1, JAG1, CCL5, NPY, INS,
APLNR, ACKR2, ELF4, ICAM1, PDGFRB, EDN1, GRK2, PTGS2, TERT, ADIPOQ, MMP1, SHH, MIR21, ACHE, NOX5, PROX1, PRDX6, PDGFB, NFE2L2, MBL2, RAMP3, PDPN, APP, EPOR, CTSB,
HSPA1A, CDH1, COL3A1, LYL1, CACNA1C, EFNB2, SLC16A7, APLN, ITGA6, PROC, LNPEP, PAPPA, SELPLG, VEGFD, PDGFD, LAMC1, GHRL, CA9, HOXA5, EPO, IQGAP1, TNFRSF9, TSHR, PPARG, PROM1,
AGER, VCAN, KLF2, COL6A6, DCN, LAMA3, OLR1, VWA1, ANG, MB, NPR1, CSF3, NES, HPSE, AGT, TP53, CD1A, ITGA1, F7, STC1, CACNA1H, KCNE1, TNNI2, HOXD8, MIA3,
MIR132, EGFR, IL3, EREG, HSPA5, XBP1, PROCR, KNG1, RARB, PDE5A, CCL11, CHGA, TRPV4, F3, CD44, SOX18, CADM1, MKI67, ADM, VEGFC, ABCB1, VCAM1, IL6, CCL17, F2,
ACTA2, SLC16A1, ENG, FOXC2, FLT1, IL17A, FSHR, CCN2, STAT3, EPAS1, SERPINE1, ARG2, HOXA13, KDR, RGS5, BDKRB2, WT1, NT5E, FGFR1, TYMP, TSPAN12, CASP3, CNN1, PON1, RARRES2,
MMP2, F2R, NOTCH1, CCL27, ARC, PTPN23, ANO1, LGALS8, CXCL5, CCL21, LAMB1, PROK2, ADAM28, SLIT2, TNFSF10, CALCRL, ANGPT2, S100A13, FOSL1, PECAM1, IFI27, PLAU, NOTCH3, MUC4, CCL2,
BGN, ALDH2, KIT, PTPRB, AOC3, PRKG1, FLT4, SOD1, MMP3, ELN, ADAM33, HTRA1, JAM3, APOA4, TK1, ESM1, NFAM1, DDR2, SERPINH1, ACE2, GHSR, JAK2, VEGFA, MMP7, AQP1,
PTGER3, EPHB2, CDH5, FOLH1, TNC, CD200R1, TRPC1, ROBO4, MSR1, AKR1B1, NPY1R, GJA1, CCL24, SOD2, VEGFB, THBD, CTNNB1, TEK, HGF, HIF1A, GRPR, UTRN, COL18A1, THBS1, ACVRL1,
SELE, CACNA1G, CTSL, CRP, TGFB2, NTN1, ESR2, PROK1, CEACAM1, BMP2, ADORA2B, CD200, COL1A1, TNF, COL6A5, CACNA1A, SOD3, BCL2, GMNN, RAMP1, NPY2R, ITGAV, ANGPT1, CCL26, PAK1,
NOS3, DKK3, PFN1, IFITM1, STAT1, CLIP1, VASH1, ROBO1, ALPL, RAMP2, STAB1, TNFRSF10B, C1QA, KEL

Gene list: vessels
